Factor: CG12155 (uncharacterized protein)
Species: Drosophila melanogaster
Database: GTRD 18.06
Method: at least one ChIP-seq meta-cluster of the factor in the promoter, -1000 to +100 bp from the transcription start site

Bound genes (1404):
14-3-3epsilon 14-3-3zeta 140up a AANATL7 Abi Abl Ac13E Ac78C Acat1 Acbp1 Acn Acsf2 Ada3 Adck1 Aef1 agt Alas alc Ald1 Alg3 Alh alien Alk alpha-Man-Ib
alphaCOP Als2 Ama amon AMPdeam Ank2 anox aph-1 aPKC app APP-BP1 Aptx ArfGAP3 Arl1 Arl5 armi Arp5 Arp53D Art1 Art3 aru Asap AsnS ASPP asRNA:CR11538
asRNA:CR42254 asRNA:CR43257 asRNA:CR43833 asRNA:CR44031 asRNA:CR44512 asRNA:CR44841 asRNA:CR44982 asRNA:CR44996 asRNA:CR45281 asRNA:CR45682 asRNA:CR45874 asRNA:CR45908 asRNA:CR45928 asRNA:CR45999 asRNA:CR46104 Atf3 Atg17 Atg18a Atg2 Atg4b Atg7 Atg8a Atg9 Atxn7 Aven
Axn Axs ball Bap60 barc bark bbg bbx bcd bchs Bdp1 BEAF-32 bel Bem46 ben Best1 betaggt-I bgcn bi bic bigmax blw bnl bol Boot
brat Brf brm brun brwl bs Btk btsz Bub1 Bug22 Bulli bves bys C1GalTA cact CAH3 CalpB caly cana CAP capu CBP Cbp20 Cbs CCHa1-R
Cchl CCT8 Cdc16 Cdc42 Cdk12 Cdk4 Cds ced-6 CenG1A Cerk CG10068 CG10077 CG10098 CG10147 CG10165 CG10214 CG10283 CG10286 CG10338 CG10375 CG10383 CG10413 CG10467 CG10479 CG10527
CG10555 CG10581 CG10600 CG10602 CG10628 CG10638 CG10660 CG10681 CG10747 CG10802 CG10804 CG10898 CG10958 CG1105 CG11089 CG11151 CG11247 CG11248 CG11309 CG11357 CG1142 CG11444 CG11658 CG11695 CG11710
CG11723 CG11755 CG11857 CG11964 CG12016 CG12093 CG12096 CG12099 CG12118 CG12194 CG1227 CG12299 CG12316 CG12321 CG12605 CG12643 CG1275 CG12868 CG12877 CG12909 CG12935 CG13016 CG13018 CG1309 CG13097
CG13101 CG13185 CG13339 CG13390 CG13501 CG1354 CG13605 CG13671 CG13850 CG13876 CG13887 CG13901 CG13919 CG13921 CG13933 CG14100 CG14434 CG14440 CG14610 CG14710 CG14711 CG14762 CG14853 CG1486 CG14965
CG14968 CG15011 CG15111 CG15118 CG15120 CG15141 CG15237 CG15387 CG15445 CG15747 CG15771 CG15784 CG15891 CG15892 CG1607 CG1620 CG1635 CG1640 CG1662 CG16721 CG16812 CG17075 CG17260 CG17271 CG17292
CG17294 CG17327 CG17574 CG17726 CG17778 CG17834 CG1785 CG17896 CG1792 CG17977 CG17982 CG1812 CG18128 CG18428 CG18476 CG18549 CG18622 CG18661 CG18749 CG18809 CG1907 CG1910 CG1943 CG1965 CG2004
CG2006 CG2126 CG2182 CG2186 CG2211 CG2258 CG2321 CG2540 CG2608 CG2614 CG2656 CG2698 CG2812 CG2816 CG2921 CG2924 CG2930 CG2961 CG2993 CG30010 CG30015 CG3009 CG3032 CG30349 CG30377
CG3038 CG3085 CG3104 CG31145 CG31174 CG31224 CG31368 CG31381 CG31431 CG31550 CG31638 CG31650 CG31688 CG31789 CG31808 CG31875 CG31886 CG32022 CG32075 CG32085 CG32100 CG32115 CG32176 CG32196 CG32243
CG32264 CG32276 CG32318 CG32452 CG3253 CG32590 CG32767 CG32808 CG32812 CG32856 CG33116 CG33169 CG33170 CG33229 CG33331 CG33332 CG3348 CG33722 CG33932 CG33995 CG34056 CG3408 CG34126 CG34133 CG34195
CG34213 CG34231 CG3434 CG34353 CG3437 CG34417 CG3552 CG3587 CG3588 CG3625 CG3698 CG3699 CG3744 CG3792 CG3815 CG3857 CG3860 CG3909 CG4022 CG4042 CG4049 CG4101 CG4199 CG42260 CG42307
CG42353 CG42360 CG42361 CG42374 CG42379 CG42380 CG42381 CG42382 CG42671 CG42724 CG42837 CG4297 CG43078 CG4313 CG43293 CG43295 CG43345 CG43346 CG4338 CG43658 CG43736 CG43783 CG44000 CG44001 CG44194
CG44286 CG44569 CG44838 CG4496 CG4497 CG45064 CG45065 CG45101 CG45218 CG4558 CG4586 CG4593 CG46311 CG4658 CG4707 CG4743 CG4766 CG4820 CG4829 CG4860 CG4887 CG4914 CG5068 CG5096 CG5098
CG5131 CG5180 CG5254 CG5339 CG5439 CG5500 CG5515 CG5611 CG5674 CG5757 CG5805 CG5815 CG5846 CG5910 CG5953 CG5973 CG6178 CG6204 CG6415 CG6511 CG6565 CG6638 CG6878 CG6928 CG6962
CG6966 CG7006 CG7029 CG7058 CG7071 CG7099 CG7148 CG7156 CG7183 CG7208 CG7218 CG7220 CG7246 CG7300 CG7369 CG7379 CG7386 CG7394 CG7518 CG7536 CG7627 CG7632 CG7639 CG7656 CG7668
CG7694 CG7737 CG7747 CG7789 CG7841 CG7889 CG7943 CG7950 CG7988 CG7992 CG8004 CG8010 CG8034 CG8043 CG8067 CG8079 CG8132 CG8142 CG8188 CG8202 CG8249 CG8306 CG8320 CG8353 CG8360
CG8372 CG8389 CG8419 CG8420 CG8490 CG8788 CG8841 CG8892 CG9004 CG9147 CG9338 CG9399 CG9471 CG9498 CG9522 CG9547 CG9586 CG9636 CG9662 CG9743 CG9784 CG9849 CG9890 CG9896 CG9922
CG9948 CG9981 Charon chb Chchd2 Chd1 chif CHMP2B chn Chro Cht11 Cht7 Ciao1 cindr CkIalpha ckn Cks30A ClpX cm cmet CNBP Cnep1r2 cnn Cnx99A conv
Coq3 Coq4 Coq7 corolla COX5B COX6B COX7AL2 Cp190 Cpr CR15345 CR33222 CR42875 CROT crp Csl4 CSN6 CstF64 csw Ctf4 ctp cu cue cuff CYLD Cyp6u1
Cyt-b5 Cyt-c1 D19A D19B Daao1 dao dare Dd Deaf1 Debcl DEF8 dgrn Dh31-R DhpD Dhpr Dhps Dic1 DIP2 disco-r Dlc90F dlg1 Dlic dnc dome Dp
Dp1 DPCoAC Dph1 Dpit47 Dpm2 Dpp10 dpr14 dpr20 Drat dre4 drn ds dsd Dsp1 Dtwd2 DUBAI dup Dus2 Dus3 Dys e(y)2 E(z) E23 ed eEF1gamma
eIF1 eIF2Bbeta eIF3c eIF4EHP eIF5B eIF6 elav elgi elm Elp5 Elp6 EMC6 Ent2 Eogt Epg5 Epp Ercc1 eRF3 ERR Etfb Ets96B faf Faf2 Fancm FBgn0026370
FBgn0028336 FBgn0035416 FBgn0035987 FBgn0036999 FBgn0037010 FBgn0086031 FBgn0086044 FBgn0259234 FBgn0259700 FBgn0259704 FBgn0259705 FBgn0261353 FBgn0261381 FBgn0264751 FBgn0264816 FBgn0265180 FBgn0265191 Fbw5 Fbxl4 Fem-1 Fer1HCH Fer2LCH Fhos Fib Fibp
Fkbp14 fl(2)d fliI Flo2 Fmo-2 fok for fray frc fs(1)h fsd Fsn FucTB fwd fws fzr G9a galectin Galk Galphao gammaSnap1 Gapdh2 Gart garz GatA
gb Gcn5 GCS2beta Gdap2 Gdh GILT2 gish Gk1 GlcAT-S GlcT Gli Glyp Gmap Gmd Gmppa Golgin245 Golgin97 Gorab Gpdh1 Gprk2 Grip71 grnd gro grsm Gs2
GstE13 gw Hacl Hap40 Hat1 hdm Helz Hem heph Herp Hexo2 Hibch hid His2Av Hmbs HmgZ Hmt4-20 Hmu HP1b Hpf1 hpo HPS1 Hr96 Hs2st Hs3st-A
Hsc70-4 Hsp27 Hsp83 htk hyx Icmt Ide Idgf4 Idh3b Idh3g IFT52 Ih IleRS imd Ing5 Ino80 InR IntS10 IntS11 IntS4 IntS6 IntS9 Inx7 Ip6k Irbp18
Irp-1A ITP jagn jar jigr1 jim JMJD6 Jupiter jvl Jwa Kah Kal1 Kank Karl Karybeta3 Kdm4B klar Klp64D Kmn2 kra Ktl l(2)34Fd l(2)gd1 l(3)04053 l(3)05822
l(3)72Dn l(3)psg2 lace lama Lamtor3 LanA larp lbe Ldh LeuRS-m lig lin-52 Lip4 Liprin-beta Lipt1 Lk6 lmgA lmgB lncRNA:CR31044 lncRNA:CR31840 lncRNA:CR32660 lncRNA:CR33218 lncRNA:CR42794 lncRNA:CR42862 lncRNA:CR43287
lncRNA:CR43301 lncRNA:CR43399 lncRNA:CR43808 lncRNA:CR43963 lncRNA:CR44103 lncRNA:CR44149 lncRNA:CR44209 lncRNA:CR44218 lncRNA:CR44331 lncRNA:CR44339 lncRNA:CR44366 lncRNA:CR44458 lncRNA:CR44498 lncRNA:CR44619 lncRNA:CR44651 lncRNA:CR44723 lncRNA:CR44762 lncRNA:CR44763 lncRNA:CR44773 lncRNA:CR44810 lncRNA:CR44895 lncRNA:CR44966 lncRNA:CR45168 lncRNA:CR45321 lncRNA:CR45345
lncRNA:CR45463 lncRNA:CR45557 lncRNA:CR45593 lncRNA:CR45618 lncRNA:CR45643 lncRNA:CR45693 loaf loj Lon Lpin Lpt lqfR M1BP mAcon1 Mad mad2 magu mal Mal-A5 mam mars Mau2 Max mbc mbl
Mcad Mcm2 Mcm5 MED15 MED17 MED27 MED30 mei-41 Mer MESR4 Mettl5 Mfe2 MFS10 MFS15 MFS18 Mgat2 mgl Mgstl Mical MICU3 mir-275 mir-305 mir-375 mir-4981 Miro
Mkk4 mlt Mnat9 Mob2 Moe Mon1 moody Mppe mrj MRP mRpL20 mRpL23 mRpL24 mRpL37 mRpL41 mRpS10 mRpS2 mRpS23 mrt mrva ms(3)K81 msi msn Msp300 mtd
mthl1 mthl5 Mtl mTor Mur2B mus301 mus312 Muted Myd88 Myo95E MYPT-75D mys Nacalpha NaCP60E Naus NC2alpha nclb Nct ND-24 ND-42 ND-ASHI ND-B17 ND-SGDH Ndf nebu
nej Nepl19 Nepl20 nero Nf1 Nhe3 NHP2 Nin ninaG NK7.1 nkd Nopp140 Nrx-1 Ns2 nsl1 nSyb ntc Nuak Nubp2 numb Nup153 Nup160 Nup37 Nup50 Nup98-96
nxf4 Oatp30B Obp99b oc Ogg1 or orb orb2 org-1 orion osa osp OtopLa p24-1 p38a P58IPK P5cr Pal1 PAN3 papi PAPLA1 par-6 Pat1 Patsas pbl
pck Pdcd4 Pde6 pdgy Pdhb Pdrg1 pds5 peng Pep pes Pex10 Pex11ab Pex13 Pex14 Pex16 Pex6 Pez Pfk Pfrx Pgm1 PGRP-LB ph-d ph-p Phf5a phr6-4
Phs Phyhd1 Pi3K21B Pi4KIIalpha pico Piezo PIG-C PIG-F PIG-M PIG-Q PIG-U pigs Pih1D1 pinta Pis pkaap Plc21C Pld3 PlexA pll Pms2 PNPase pod1 PolD2 Polr2B
Polr2F Polr2H Polr2J Pomp pont Pop2 POSH Ppa PPO3 Ppt1 prage pre-mod(mdg4)-AB pre-mod(mdg4)-AD pre-mod(mdg4)-AE pre-mod(mdg4)-C pre-mod(mdg4)-E pre-mod(mdg4)-U pre-mod(mdg4)-V pre-mod(mdg4)-W pre-mod(mdg4)-X pre-mod(mdg4)-Y prtp Prx4 Psa Psc
Psf1 psq Ptp99A Ptpa Ptpmeg2 Ptx1 px Pxt pyd Pyroxd1 pyx r2d2 Rab11 Rab18 Rab5 Rab7 RabGGTa Rala RanBPM RanGAP RapGAP1 rau Rb97D Rbf2 Rbp1
Rbsn-5 rdgC Rdh1 rdog rdx Reck ReepA Reg-5 Regnase-1 Reph Reps REPTOR Rev1 Rgl RhoBTB RhoGAP19D RhoGAP68F RhoGAP71E RhoGDI Rilpl Ripalpha RluA-1 Rme-8 RNaseZ Rnp4F
RnrS robo1 Root row RPA1 Rpe RpL11 RpL17 RpL18A RpL22 RpL23A RpL24 RpL28 RpL32 RpL34a RpL34b RpL35 RpL37-1 RpL41 RpL7 RpL8 RpLP0-like Rpn5 Rpp14a Rpp20
RpS15Aa RpS20 RpS21 RpS25 RpS27 RpS29 RpS5a RpS6 Rrp6 Rsbp15 Rtca Rtel1 Rtnl1 rtv Rubicon rumi RyR Sac1 SAK Samuel Sar1 Sarm sau scaRNA:MeU1b-A234 scaRNA:MeU5-C46
scat scny Sdb SdhC sdk sds22 sea Sec20 Sec6 Sec61alpha SecS sei Seipin Sema1a SerRS Sesn Setd3 Setx sff Sfmbt Sfp26Ad sgg sgll SH3PX1 shep
shot sick Sirt6 siz Sk2 skd Ski6 SkpA SLC5A11 sle sli SLIRP1 SLIRP2 sll sloth1 sloth2 sls slv SMC2 SMC6 Smg5 smp-30 Smyd3 SNF4Agamma snoRNA:229
snoRNA:Me28S-A982a snoRNA:Me28S-G3255a snoRNA:Or-aca2 snoRNA:Or-aca5 snoRNA:Or-CD11a snoRNA:Or-CD11b snoRNA:Or-CD11c snoRNA:Psi18S-1275 snoRNA:Psi18S-1295 snoRNA:Psi18S-1347a snoRNA:Psi28S-1232 snoRNA:Psi28S-2444 snoRNA:Psi28S-2562 snoRNA:Psi28S-2949 Snrk snRNA:U6:96Ac SNRPG Snx21 Snx27 snz Sod2 sofe sol solo sotv
Sox14 SoYb sp3 Spc25 spidey spn-A Spn88Eb Spred Sps1 Sptr Sptz Sqor Src64B SrpRbeta Sry-delta Ssl1 ssp3 SsRbeta stet sti Stt3A sty Su(P) sut1 SuUR
Svil sw swa Sxl Syx17 Syx4 Taf2 Taf5 tai tamo Tango10 Tango2 tank Tapdelta TBC1d7 Tbcd Tcs5 Tctp tefu Ten-a TfIIA-L TfIIA-S TfIIB TfIIS TH1
ThrRS tin Tina-1 Tlk Tm1 Tmem18 Tmtc1 Tmtc2 Tmx3 Tob Toll-7 Top1 Top3beta tou Tpst tral TRAM Treh trh trio Trmt6 Trmt61 tRNA:Ala-TGC-1-1 tRNA:Asp-GTC-1-4 tRNA:Gln-TTG-2-1
tRNA:His-GTG-1-2 tRNA:His-GTG-1-3 tRNA:Leu-CAG-1-2 tRNA:Leu-CAG-1-3 tRNA:Leu-CAG-1-5 tRNA:Leu-TAA-2-1 tRNA:Met-CAT-1-2 tRNA:Trp-CCA-2-6 tRNA:Val-TAC-1-1 Trp1 Try29F Tsp3A Tsp42Eg Tsp42El Tsp5D tst Ttc19 tth tty tud tum tun Tusp twf tzn
U2af50 Uba2 Uba3 Ubc6 UbcE2M Ube4B Ubqn Ucp4A Ufc1 Ufsp1 Ugalt Uhg4 unc Unc50 Unr usp Usp1 Usp12-46 Usp20-33 Usp30 vas ver Vha100-2 Vha16-5 Vha68-1
Vinc Vps15 Vps36 vsg wac WASp Wdr24 Wdr33 Wdr37 Wdr62 wnd wrd wuho X11L Xbp1 Xe7 yin Ykt6 Ype yps Z600 Zaf1 zf30C Zfrp8 Zip71B
Zip99C ZnT35C ZnT41F ZnT63C
